microRNA set: sequence-specific DNA binding (GO:0043565) (part 1 of 2)
Species: Homo sapiens
Database: miEAA, GO Annotations indirect mature

microRNAs (1941):
hsa-miR-92a-1-5p, hsa-miR-6865-5p, hsa-miR-664a-3p, hsa-miR-4466, hsa-miR-4740-5p, hsa-miR-4258, hsa-miR-4329, hsa-miR-494-5p, hsa-miR-200a-3p, hsa-miR-3195, hsa-miR-937-5p, hsa-miR-1273c, hsa-miR-4453, hsa-miR-2114-3p, hsa-miR-519c-5p, hsa-miR-4795-3p, hsa-miR-6845-3p, hsa-miR-132-5p, hsa-miR-6817-3p, hsa-miR-613, hsa-miR-20b-5p, hsa-miR-4684-3p, hsa-miR-548aq-3p, hsa-miR-5572, hsa-miR-135b-3p,
hsa-miR-6796-3p, hsa-miR-221-3p, hsa-miR-5004-3p, hsa-miR-450b-3p, hsa-miR-9-3p, hsa-miR-4254, hsa-miR-875-5p, hsa-miR-4450, hsa-miR-184, hsa-miR-4488, hsa-miR-4711-5p, hsa-miR-6818-3p, hsa-miR-4476, hsa-miR-208b-5p, hsa-miR-520c-3p, hsa-miR-4516, hsa-miR-4282, hsa-miR-2117, hsa-miR-1281, hsa-miR-193a-5p, hsa-miR-6746-5p, hsa-let-7c-5p, hsa-miR-15a-3p, hsa-miR-1297, hsa-miR-4465,
hsa-miR-4717-5p, hsa-miR-5197-5p, hsa-miR-1269b, hsa-miR-520f-5p, hsa-miR-3158-3p, hsa-miR-4722-3p, hsa-miR-6799-5p, hsa-miR-762, hsa-miR-4797-5p, hsa-miR-6829-5p, hsa-miR-3919, hsa-miR-6843-3p, hsa-miR-6128, hsa-miR-7154-3p, hsa-miR-4312, hsa-miR-5701, hsa-miR-7109-3p, hsa-miR-4275, hsa-miR-559, hsa-miR-1258, hsa-miR-26a-5p, hsa-miR-5688, hsa-miR-6505-5p, hsa-miR-3675-3p, hsa-miR-4760-5p,
hsa-miR-548o-3p, hsa-miR-106b-3p, hsa-miR-1185-1-3p, hsa-miR-619-5p, hsa-miR-6887-3p, hsa-miR-345-3p, hsa-miR-4639-5p, hsa-miR-6736-3p, hsa-miR-377-5p, hsa-miR-933, hsa-miR-4474-3p, hsa-miR-6731-3p, hsa-miR-4325, hsa-miR-302d-5p, hsa-miR-3927-3p, hsa-miR-574-3p, hsa-let-7f-1-3p, hsa-miR-4432, hsa-miR-2682-5p, hsa-miR-567, hsa-miR-624-3p, hsa-miR-335-5p, hsa-miR-6751-5p, hsa-miR-4279, hsa-miR-195-5p,
hsa-miR-4446-3p, hsa-miR-200a-5p, hsa-miR-600, hsa-miR-3117-5p, hsa-miR-100-5p, hsa-miR-580-3p, hsa-miR-6737-3p, hsa-miR-6768-3p, hsa-miR-939-3p, hsa-miR-6739-5p, hsa-miR-500a-5p, hsa-miR-4763-5p, hsa-miR-548ap-3p, hsa-miR-5583-5p, hsa-miR-548aj-3p, hsa-miR-30a-5p, hsa-miR-214-3p, hsa-miR-576-5p, hsa-miR-4715-3p, hsa-miR-202-3p, hsa-miR-6877-5p, hsa-miR-4701-5p, hsa-miR-6827-3p, hsa-miR-4290, hsa-miR-6819-3p,
hsa-miR-607, hsa-miR-3670, hsa-miR-4722-5p, hsa-miR-4708-5p, hsa-miR-548t-5p, hsa-miR-4487, hsa-miR-4672, hsa-miR-124-3p, hsa-miR-1266-3p, hsa-miR-622, hsa-miR-548u, hsa-miR-197-3p, hsa-miR-548z, hsa-miR-3689a-3p, hsa-miR-6735-5p, hsa-miR-135a-5p, hsa-miR-3691-5p, hsa-miR-130b-3p, hsa-miR-30c-1-3p, hsa-miR-3922-5p, hsa-miR-1295b-3p, hsa-miR-29b-3p, hsa-miR-4433b-3p, hsa-miR-3141, hsa-miR-655-5p,
hsa-miR-3921, hsa-let-7d-5p, hsa-miR-4268, hsa-miR-548bb-5p, hsa-miR-3074-5p, hsa-miR-4793-3p, hsa-miR-183-3p, hsa-miR-4723-5p, hsa-miR-4733-5p, hsa-miR-4768-5p, hsa-miR-196a-5p, hsa-miR-4753-3p, hsa-miR-621, hsa-miR-3065-5p, hsa-miR-548bb-3p, hsa-miR-2467-3p, hsa-miR-3941, hsa-miR-5583-3p, hsa-miR-6777-3p, hsa-miR-6774-5p, hsa-miR-1825, hsa-miR-374c-3p, hsa-miR-6715a-3p, hsa-miR-4445-5p, hsa-miR-330-3p,
hsa-miR-4748, hsa-miR-6806-3p, hsa-miR-6894-5p, hsa-miR-495-5p, hsa-miR-335-3p, hsa-miR-5571-5p, hsa-miR-449a, hsa-miR-4752, hsa-miR-1253, hsa-miR-6755-5p, hsa-miR-187-5p, hsa-miR-378e, hsa-miR-520f-3p, hsa-miR-1284, hsa-miR-3714, hsa-miR-6798-5p, hsa-miR-6778-3p, hsa-miR-1262, hsa-miR-4427, hsa-miR-193a-3p, hsa-miR-1252-3p, hsa-miR-188-3p, hsa-miR-4293, hsa-miR-548at-5p, hsa-miR-553,
hsa-miR-409-3p, hsa-miR-6787-5p, hsa-miR-6875-3p, hsa-miR-6816-5p, hsa-miR-143-5p, hsa-miR-500b-5p, hsa-miR-548y, hsa-miR-548au-3p, hsa-miR-4524b-3p, hsa-miR-4458, hsa-miR-33a-5p, hsa-miR-548ay-5p, hsa-miR-6809-3p, hsa-miR-6783-3p, hsa-miR-16-5p, hsa-miR-5089-3p, hsa-miR-520g-3p, hsa-miR-515-3p, hsa-miR-3909, hsa-miR-502-5p, hsa-miR-328-5p, hsa-miR-548az-3p, hsa-miR-7977, hsa-miR-145-5p, hsa-let-7e-5p,
hsa-miR-4697-3p, hsa-miR-504-5p, hsa-miR-1250-3p, hsa-let-7b-5p, hsa-miR-3609, hsa-miR-6794-5p, hsa-miR-1238-3p, hsa-miR-4768-3p, hsa-miR-7159-5p, hsa-miR-3681-3p, hsa-miR-5586-3p, hsa-miR-6883-5p, hsa-miR-155-5p, hsa-miR-4514, hsa-miR-3616-3p, hsa-miR-5692c, hsa-miR-636, hsa-miR-4744, hsa-miR-4667-3p, hsa-miR-4533, hsa-miR-4798-3p, hsa-miR-4801, hsa-miR-4483, hsa-miR-5591-5p, hsa-miR-4276,
hsa-miR-215-3p, hsa-miR-488-5p, hsa-miR-10b-3p, hsa-miR-7109-5p, hsa-miR-6791-5p, hsa-miR-642a-3p, hsa-miR-5008-3p, hsa-miR-4428, hsa-miR-4311, hsa-miR-526b-5p, hsa-miR-3689d, hsa-miR-8089, hsa-miR-6778-5p, hsa-miR-1972, hsa-miR-518d-3p, hsa-miR-769-3p, hsa-miR-29b-2-5p, hsa-miR-187-3p, hsa-miR-5685, hsa-miR-5581-3p, hsa-miR-203a-3p, hsa-miR-6865-3p, hsa-miR-3907, hsa-miR-5009-3p, hsa-miR-4782-5p,
hsa-miR-3136-5p, hsa-miR-4724-3p, hsa-miR-3927-5p, hsa-miR-548j-5p, hsa-miR-92a-3p, hsa-miR-450a-2-3p, hsa-miR-4706, hsa-miR-6790-5p, hsa-miR-4778-5p, hsa-miR-6738-3p, hsa-miR-452-5p, hsa-miR-4797-3p, hsa-miR-6871-5p, hsa-miR-4756-5p, hsa-miR-6846-5p, hsa-miR-4675, hsa-miR-548am-3p, hsa-miR-580-5p, hsa-miR-618, hsa-miR-2114-5p, hsa-miR-509-3-5p, hsa-miR-6808-5p, hsa-miR-182-5p, hsa-miR-378b, hsa-miR-320b,
hsa-miR-4257, hsa-miR-6720-5p, hsa-miR-1913, hsa-miR-543, hsa-miR-548aq-5p, hsa-miR-302b-5p, hsa-miR-8059, hsa-miR-211-5p, hsa-miR-17-3p, hsa-miR-6788-5p, hsa-miR-7845-5p, hsa-miR-27a-3p, hsa-miR-4701-3p, hsa-miR-3176, hsa-miR-140-3p, hsa-miR-642b-3p, hsa-miR-4708-3p, hsa-miR-6758-5p, hsa-miR-4528, hsa-miR-296-3p, hsa-miR-5189-5p, hsa-miR-5706, hsa-miR-338-5p, hsa-miR-4659b-5p, hsa-miR-548h-3p,
hsa-miR-548e-5p, hsa-miR-125b-2-3p, hsa-miR-3529-3p, hsa-let-7f-2-3p, hsa-miR-6770-5p, hsa-miR-323b-5p, hsa-miR-1827, hsa-miR-376c-3p, hsa-miR-2861, hsa-miR-4436b-3p, hsa-miR-6781-3p, hsa-miR-4434, hsa-miR-6129, hsa-miR-4286, hsa-miR-4517, hsa-miR-1273h-3p, hsa-miR-6892-3p, hsa-miR-302f, hsa-miR-6781-5p, hsa-miR-32-5p, hsa-miR-4799-5p, hsa-miR-361-3p, hsa-miR-199a-3p, hsa-miR-4637, hsa-miR-516b-5p,
hsa-miR-3193, hsa-miR-1245a, hsa-miR-6871-3p, hsa-miR-4490, hsa-miR-4300, hsa-miR-6775-3p, hsa-miR-2113, hsa-miR-6826-3p, hsa-miR-8056, hsa-miR-4295, hsa-miR-6839-3p, hsa-miR-4798-5p, hsa-miR-203b-3p, hsa-miR-3169, hsa-miR-208a-5p, hsa-miR-3683, hsa-miR-4435, hsa-miR-1587, hsa-miR-548ah-5p, hsa-miR-4725-5p, hsa-miR-4536-5p, hsa-miR-6766-5p, hsa-miR-2278, hsa-miR-411-5p, hsa-miR-570-3p,
hsa-miR-625-3p, hsa-miR-5187-3p, hsa-miR-548ae-3p, hsa-miR-4439, hsa-miR-570-5p, hsa-miR-596, hsa-miR-3064-3p, hsa-miR-139-5p, hsa-miR-920, hsa-miR-6511b-5p, hsa-miR-522-3p, hsa-miR-6720-3p, hsa-miR-376c-5p, hsa-miR-6809-5p, hsa-miR-6889-5p, hsa-miR-3690, hsa-miR-4803, hsa-miR-6733-5p, hsa-miR-8062, hsa-miR-1291, hsa-miR-4771, hsa-miR-6756-3p, hsa-miR-604, hsa-miR-548b-5p, hsa-miR-4486,
hsa-miR-577, hsa-miR-6728-5p, hsa-miR-548x-5p, hsa-miR-142-3p, hsa-miR-522-5p, hsa-miR-6716-5p, hsa-miR-5691, hsa-miR-550b-3p, hsa-miR-190a-5p, hsa-miR-7848-3p, hsa-miR-4291, hsa-miR-6882-5p, hsa-miR-4504, hsa-miR-6818-5p, hsa-miR-483-3p, hsa-miR-6733-3p, hsa-miR-6780a-3p, hsa-miR-647, hsa-miR-4508, hsa-miR-450b-5p, hsa-miR-7107-5p, hsa-miR-6805-3p, hsa-miR-146a-5p, hsa-miR-28-3p, hsa-miR-629-3p,
hsa-miR-1268b, hsa-miR-369-3p, hsa-miR-200c-5p, hsa-miR-6787-3p, hsa-miR-4695-5p, hsa-miR-96-5p, hsa-miR-605-3p, hsa-miR-4712-5p, hsa-miR-550a-3p, hsa-miR-4755-3p, hsa-miR-5698, hsa-miR-449c-3p, hsa-miR-5196-3p, hsa-miR-7160-5p, hsa-miR-500b-3p, hsa-miR-4741, hsa-miR-186-3p, hsa-miR-6769a-5p, hsa-miR-30b-3p, hsa-miR-646, hsa-miR-25-5p, hsa-miR-6504-3p, hsa-miR-1470, hsa-miR-185-3p, hsa-miR-4698,
hsa-miR-365a-3p, hsa-miR-4767, hsa-miR-4766-5p, hsa-miR-1260a, hsa-miR-518a-5p, hsa-miR-1292-5p, hsa-miR-671-5p, hsa-miR-4786-3p, hsa-miR-2052, hsa-miR-3128, hsa-miR-3144-5p, hsa-miR-3161, hsa-miR-6734-3p, hsa-miR-7113-3p, hsa-miR-7854-3p, hsa-miR-3652, hsa-miR-4443, hsa-miR-20a-5p, hsa-miR-16-1-3p, hsa-miR-2054, hsa-miR-6855-5p, hsa-miR-766-3p, hsa-miR-4762-3p, hsa-miR-7156-3p, hsa-miR-4421,
hsa-miR-3142, hsa-miR-299-3p, hsa-miR-548ba, hsa-miR-6792-5p, hsa-miR-4755-5p, hsa-miR-340-5p, hsa-miR-7843-3p, hsa-miR-4429, hsa-miR-3118, hsa-miR-6835-3p, hsa-miR-6894-3p, hsa-miR-149-5p, hsa-miR-3162-3p, hsa-miR-3680-3p, hsa-miR-3185, hsa-miR-6841-3p, hsa-miR-555, hsa-miR-548ac, hsa-miR-7703, hsa-miR-7155-5p, hsa-miR-199b-3p, hsa-miR-6745, hsa-miR-3140-5p, hsa-miR-3908, hsa-miR-4681,
hsa-miR-6721-5p, hsa-miR-5011-5p, hsa-miR-4667-5p, hsa-miR-6511a-5p, hsa-miR-216a-5p, hsa-miR-188-5p, hsa-miR-663a, hsa-miR-7157-5p, hsa-miR-148b-3p, hsa-miR-6812-5p, hsa-miR-302c-5p, hsa-miR-504-3p, hsa-miR-4723-3p, hsa-miR-6829-3p, hsa-miR-4438, hsa-miR-8083, hsa-miR-599, hsa-miR-6499-5p, hsa-miR-3151-3p, hsa-miR-6867-3p, hsa-miR-222-3p, hsa-miR-3155b, hsa-miR-3942-3p, hsa-miR-181d-5p, hsa-miR-5584-3p,
hsa-miR-6792-3p, hsa-miR-2276-3p, hsa-miR-4762-5p, hsa-miR-3132, hsa-miR-7106-3p, hsa-miR-548f-5p, hsa-miR-182-3p, hsa-miR-6731-5p, hsa-miR-4632-5p, hsa-miR-3171, hsa-miR-6852-3p, hsa-miR-4322, hsa-miR-5687, hsa-miR-3198, hsa-miR-3662, hsa-miR-6086, hsa-miR-5007-5p, hsa-miR-216b-3p, hsa-miR-1468-3p, hsa-miR-514a-3p, hsa-miR-5093, hsa-miR-541-5p, hsa-miR-4463, hsa-miR-590-3p, hsa-miR-134-5p,
hsa-miR-802, hsa-miR-3943, hsa-miR-597-5p, hsa-miR-597-3p, hsa-miR-4728-3p, hsa-miR-10b-5p, hsa-miR-876-5p, hsa-miR-6757-5p, hsa-miR-517-5p, hsa-miR-6808-3p, hsa-miR-4688, hsa-miR-3622b-3p, hsa-miR-4451, hsa-miR-146a-3p, hsa-miR-6747-5p, hsa-miR-1538, hsa-miR-497-3p, hsa-miR-381-3p, hsa-miR-943, hsa-miR-8079, hsa-miR-3648, hsa-miR-3186-5p, hsa-miR-4759, hsa-miR-4765, hsa-miR-500a-3p,
hsa-miR-616-3p, hsa-miR-6742-5p, hsa-miR-193b-3p, hsa-miR-33b-5p, hsa-miR-548ap-5p, hsa-miR-302b-3p, hsa-miR-4480, hsa-miR-4773, hsa-miR-200b-3p, hsa-miR-6729-3p, hsa-miR-1178-5p, hsa-miR-3194-3p, hsa-miR-4736, hsa-miR-9-5p, hsa-miR-1225-3p, hsa-miR-650, hsa-miR-519b-5p, hsa-miR-7111-5p, hsa-miR-424-5p, hsa-miR-2681-5p, hsa-miR-98-5p, hsa-miR-5088-3p, hsa-miR-6769b-3p, hsa-miR-548as-3p, hsa-miR-302a-3p,
hsa-miR-582-5p, hsa-miR-508-5p, hsa-miR-205-5p, hsa-miR-18a-5p, hsa-miR-6516-5p, hsa-miR-3918, hsa-miR-874-3p, hsa-miR-892a, hsa-miR-6124, hsa-miR-4639-3p, hsa-miR-153-5p, hsa-miR-610, hsa-miR-7113-5p, hsa-miR-128-1-5p, hsa-miR-3121-5p, hsa-miR-3149, hsa-miR-4703-5p, hsa-miR-4280, hsa-miR-198, hsa-miR-542-3p, hsa-miR-5589-3p, hsa-miR-6852-5p, hsa-miR-4423-5p, hsa-miR-634, hsa-miR-15b-3p,
hsa-miR-1233-3p, hsa-miR-3684, hsa-miR-4265, hsa-miR-6131, hsa-miR-5003-3p, hsa-miR-6088, hsa-miR-1233-5p, hsa-miR-515-5p, hsa-miR-449b-5p, hsa-miR-6832-5p, hsa-miR-4677-5p, hsa-miR-6737-5p, hsa-miR-4317, hsa-miR-1197, hsa-miR-372-5p, hsa-miR-1269a, hsa-miR-489-3p, hsa-miR-331-3p, hsa-miR-6764-3p, hsa-miR-8075, hsa-miR-126-3p, hsa-miR-3122, hsa-miR-6766-3p, hsa-miR-8088, hsa-miR-34c-5p,
hsa-miR-3170, hsa-miR-3135a, hsa-miR-3678-3p, hsa-miR-26a-2-3p, hsa-miR-548w, hsa-miR-7158-3p, hsa-miR-33a-3p, hsa-miR-4436a, hsa-miR-6776-3p, hsa-miR-449b-3p, hsa-miR-128-2-5p, hsa-miR-148a-5p, hsa-miR-145-3p, hsa-miR-3184-3p, hsa-miR-497-5p, hsa-miR-3913-3p, hsa-miR-1231, hsa-miR-6824-5p, hsa-miR-4469, hsa-miR-1257, hsa-miR-3944-5p, hsa-miR-378c, hsa-miR-4685-5p, hsa-miR-653-5p, hsa-miR-548aj-5p,
hsa-miR-1304-3p, hsa-miR-5007-3p, hsa-miR-4664-5p, hsa-miR-891a-3p, hsa-miR-664b-5p, hsa-miR-6771-5p, hsa-miR-6807-5p, hsa-miR-1321, hsa-miR-3679-3p, hsa-miR-4433a-5p, hsa-miR-6870-5p, hsa-miR-6728-3p, hsa-miR-4802-3p, hsa-miR-548a-5p, hsa-miR-6826-5p, hsa-miR-412-3p, hsa-miR-214-5p, hsa-let-7b-3p, hsa-miR-623, hsa-miR-1909-3p, hsa-miR-663b, hsa-miR-3660, hsa-miR-122-5p, hsa-miR-7114-5p, hsa-miR-6823-3p,
hsa-miR-483-5p, hsa-miR-4277, hsa-miR-367-5p, hsa-miR-6831-5p, hsa-miR-520d-3p, hsa-miR-1237-3p, hsa-miR-7850-5p, hsa-miR-675-5p, hsa-miR-193b-5p, hsa-miR-330-5p, hsa-miR-627-5p, hsa-miR-513b-5p, hsa-miR-6884-3p, hsa-miR-1976, hsa-miR-6165, hsa-miR-320c, hsa-miR-4468, hsa-miR-514a-5p, hsa-miR-24-3p, hsa-miR-6133, hsa-miR-3180, hsa-miR-6786-5p, hsa-miR-144-3p, hsa-miR-548f-3p, hsa-miR-485-3p,
hsa-miR-659-3p, hsa-miR-3657, hsa-miR-23b-3p, hsa-miR-4478, hsa-miR-494-3p, hsa-miR-544a, hsa-miR-632, hsa-miR-4666b, hsa-miR-6837-3p, hsa-miR-548ab, hsa-miR-4307, hsa-miR-4642, hsa-miR-1245b-5p, hsa-miR-514b-5p, hsa-miR-520g-5p, hsa-miR-423-5p, hsa-miR-5580-3p, hsa-miR-938, hsa-miR-6893-5p, hsa-miR-6814-5p, hsa-miR-511-3p, hsa-miR-6873-3p, hsa-miR-6127, hsa-miR-1251-5p, hsa-miR-381-5p,
hsa-miR-6749-3p, hsa-miR-302c-3p, hsa-miR-3661, hsa-miR-3177-5p, hsa-miR-760, hsa-miR-7976, hsa-miR-4772-3p, hsa-miR-595, hsa-miR-644a, hsa-miR-448, hsa-miR-616-5p, hsa-miR-8081, hsa-miR-5047, hsa-miR-3179, hsa-miR-6715b-5p, hsa-miR-152-5p, hsa-miR-888-5p, hsa-miR-890, hsa-miR-4646-5p, hsa-miR-3174, hsa-miR-548aa, hsa-miR-455-5p, hsa-miR-887-5p, hsa-miR-548p, hsa-miR-1267,
hsa-miR-129-5p, hsa-miR-6748-5p, hsa-miR-4269, hsa-miR-660-3p, hsa-miR-6505-3p, hsa-miR-1180-3p, hsa-miR-885-5p, hsa-miR-516a-5p, hsa-miR-556-3p, hsa-miR-3689a-5p, hsa-miR-877-5p, hsa-miR-29a-5p, hsa-miR-6754-3p, hsa-miR-326, hsa-miR-8065, hsa-miR-1255a, hsa-miR-26b-5p, hsa-miR-200b-5p, hsa-miR-6806-5p, hsa-miR-4660, hsa-miR-628-5p, hsa-miR-106a-3p, hsa-miR-29b-1-5p, hsa-miR-658, hsa-miR-744-3p,
hsa-miR-518b, hsa-miR-2110, hsa-miR-3650, hsa-miR-6828-5p, hsa-miR-639, hsa-miR-545-3p, hsa-miR-6836-5p, hsa-miR-18a-3p, hsa-miR-629-5p, hsa-miR-6881-3p, hsa-miR-4271, hsa-miR-7849-3p, hsa-miR-135b-5p, hsa-miR-4479, hsa-miR-548ax, hsa-miR-4691-3p, hsa-miR-23c, hsa-miR-197-5p, hsa-miR-4308, hsa-miR-6512-5p, hsa-miR-148b-5p, hsa-miR-6879-5p, hsa-miR-6872-3p, hsa-miR-331-5p, hsa-miR-7844-5p,
hsa-miR-1271-5p, hsa-miR-5088-5p, hsa-miR-892b, hsa-miR-23a-3p, hsa-miR-6810-3p, hsa-miR-4793-5p, hsa-miR-5681b, hsa-miR-1303, hsa-miR-505-5p, hsa-miR-6741-5p, hsa-miR-4294, hsa-miR-6830-5p, hsa-miR-6783-5p, hsa-miR-539-3p, hsa-miR-301b-5p, hsa-miR-512-3p, hsa-miR-1288-3p, hsa-miR-518f-5p, hsa-miR-556-5p, hsa-miR-4500, hsa-miR-2682-3p, hsa-miR-23b-5p, hsa-miR-5000-3p, hsa-miR-376a-3p, hsa-miR-708-5p,
hsa-miR-4786-5p, hsa-miR-223-3p, hsa-miR-6801-3p, hsa-miR-6773-5p, hsa-miR-6869-3p, hsa-miR-4662a-5p, hsa-miR-138-1-3p, hsa-miR-24-2-5p, hsa-miR-3960, hsa-miR-6805-5p, hsa-miR-6742-3p, hsa-miR-4761-3p, hsa-miR-5590-5p, hsa-miR-3120-5p, hsa-miR-1199-5p, hsa-miR-7112-3p, hsa-miR-297, hsa-miR-4653-5p, hsa-miR-4677-3p, hsa-miR-513c-3p, hsa-miR-15b-5p, hsa-miR-4422, hsa-miR-6722-3p, hsa-miR-1301-3p, hsa-miR-329-3p,
hsa-miR-3611, hsa-miR-4796-3p, hsa-miR-548av-5p, hsa-miR-519b-3p, hsa-miR-5586-5p, hsa-miR-6734-5p, hsa-miR-3129-5p, hsa-miR-4292, hsa-miR-6513-5p, hsa-miR-6891-3p, hsa-miR-4659b-3p, hsa-miR-5694, hsa-miR-3138, hsa-miR-1285-5p, hsa-miR-513b-3p, hsa-miR-3922-3p, hsa-miR-548k, hsa-miR-4781-3p, hsa-miR-433-3p, hsa-miR-1236-3p, hsa-miR-6857-3p, hsa-miR-4725-3p, hsa-miR-548a-3p, hsa-miR-7161-5p, hsa-miR-5192,
hsa-miR-4753-5p, hsa-miR-505-3p, hsa-miR-4720-5p, hsa-miR-4426, hsa-miR-6126, hsa-miR-103b, hsa-miR-665, hsa-miR-122b-3p, hsa-miR-6776-5p, hsa-miR-6073, hsa-miR-6765-3p, hsa-miR-487a-5p, hsa-miR-503-3p, hsa-miR-125a-5p, hsa-miR-6740-3p, hsa-miR-523-5p, hsa-miR-340-3p, hsa-miR-617, hsa-miR-34b-3p, hsa-miR-1276, hsa-miR-4731-5p, hsa-miR-99a-5p, hsa-miR-765, hsa-miR-3134, hsa-miR-3912-5p,
hsa-miR-4649-3p, hsa-miR-5590-3p, hsa-miR-1272, hsa-miR-6856-5p, hsa-miR-3928-3p, hsa-miR-4491, hsa-miR-6842-3p, hsa-miR-1914-3p, hsa-miR-6855-3p, hsa-miR-8082, hsa-miR-6807-3p, hsa-miR-6736-5p, hsa-miR-1296-5p, hsa-miR-7855-5p, hsa-miR-181c-5p, hsa-miR-3926, hsa-miR-4694-3p, hsa-miR-5680, hsa-miR-5193, hsa-miR-520a-3p, hsa-miR-27a-5p, hsa-miR-429, hsa-miR-6499-3p, hsa-miR-5194, hsa-miR-21-3p,
hsa-miR-2909, hsa-miR-512-5p, hsa-miR-4659a-3p, hsa-miR-548n, hsa-miR-3938, hsa-miR-3665, hsa-miR-6880-5p, hsa-miR-98-3p, hsa-miR-337-3p, hsa-miR-548s, hsa-miR-6868-5p, hsa-miR-615-3p, hsa-miR-1537-5p, hsa-let-7a-3p, hsa-miR-134-3p, hsa-miR-3175, hsa-miR-6833-3p, hsa-miR-4448, hsa-miR-6738-5p, hsa-miR-2355-3p, hsa-miR-6748-3p, hsa-miR-4679, hsa-miR-877-3p, hsa-miR-922, hsa-miR-503-5p
